Organism: Candida albicans SC5314
Source: Gene Ontology annotations
Aspect: molecular function
Evidence codes: IBA biological aspect of ancestor

Genes annotated directly (3):
- SEC34 (Golgi transport complex subunit): enables, IBA
- CAALFM_C100320WA (retromer subunit): contributes to, IBA
- VPS35 (retromer subunit): contributes to, IBA

Further genes annotated to more specific terms (8):
- APL4 (Apl4p)
- APM1 (Apm1p)
- APM4 (Apm4p)
- CAALFM_C107590CA (uncharacterized protein)
- CAALFM_C200490WA (uncharacterized protein)
- CAALFM_C600430CA (uncharacterized protein)
- CAALFM_CR05310WA (uncharacterized protein)
- SLA2 (Sla2p)

GO term: cargo adaptor activity
Binding directly to the structural scaffolding elements of a vesicle coat (such as clathrin or COPII), and bridging the membrane, cargo receptor, and membrane deformation machinery.
Identifier: GO:0140312
Parent terms: is a protein-macromolecule adaptor activity
Child terms with annotated genes: clathrin-cargo adaptor activity (8)
